GO term: protein transport to vacuole involved in ubiquitin-dependent protein catabolic process via the multivesicular body sorting pathway
Species: Mus musculus
Database: Gene Ontology annotations
Description: The process of directing proteins towards the vacuole that contributes to protein catabolism via the multivesicular body (MVB) pathway.
Identifier: GO:0043328
Synonyms: protein targeting to vacuole during ubiquitin-dependent protein breakdown via the MVB pathway; protein targeting to vacuole during ubiquitin-dependent protein degradation via the MVB pathway; protein vacuolar targeting during ubiquitin-dependent protein catabolic process via the MVB pathway; protein vacuolar targeting during ubiquitin-dependent protein catabolism via the MVB pathway; protein-vacuolar targeting during ubiquitin-dependent protein breakdown via the MVB pathway; protein-vacuolar targeting during ubiquitin-dependent protein degradation via the MVB pathway
Parent terms: is a intracellular protein transport; is a late endosome to vacuole transport via multivesicular body sorting pathway; is a protein localization to vacuole; is a establishment of protein localization to vacuole; part of ubiquitin-dependent protein catabolic process via the multivesicular body sorting pathway
Aspect: biological process
Evidence codes: IBA biological aspect of ancestor

Genes annotated directly: involved in, IBA (6):
- Snf8 (SNF8, ESCRT-II complex subunit, homolog (S. cerevisiae))
- Vps36 (vacuolar protein sorting 36)
- Vps28 (vacuolar protein sorting 28)
- Stam (signal transducing adaptor molecule (SH3 domain and ITAM motif) 1)
- Ptpn23 (protein tyrosine phosphatase, non-receptor type 23)
- Vps25 (vacuolar protein sorting 25)
